Organism: Homo sapiens
Source: Enrichr library Rare Diseases AutoRIF ARCHS4 Predictions
Set type: genes associated with a disease
Resource: https://amp.pharm.mssm.edu/geneshot/

Genes (200):
UNC93B1 ACP5 VSIG4 CTSB LHFPL2 FTH1 MVP EHD1 ENG TMEM127 ZDHHC5 CAPZB PFKFB3 CD274 TSPAN4 C1QC IRAK2 SPSB1 SLC43A3 ISY1-RAB43 NECTIN2 INF2 NUCB1 KCNN4 MOGS
AP5Z1 TNFAIP2 SIGLEC1 WDR1 TMBIM1 IL13RA1 TYMP SQSTM1 C1QA TLN1 EMILIN2 EHD4 SLC2A6 CH507-9B2.1 SOCS1 IFI30 RAB5C PLEKHO2 UBE2Z ATF5 CD68 AMPD3 ELL NPC2 INSIG1
KHNYN FCGRT CLCN7 MAP2K3 HEXB SQOR PI4K2A FLVCR2 MOB3C ADORA2A RNH1 TOM1 ARHGEF2 GAA STAB1 NFKB2 METRNL ELF4 NPL MMP9 CCR5 TCIRG1 TNFRSF14 SLAMF7 BCL3
OGFR ZC3H12A UPF1 LGALS9 TRIM25 GM2A CEBPB LILRB4 LGMN TNIP1 SPHK1 PPARD NAGLU PTPN1 FOSL2 ABCC1 RAB20 ACP2 CYFIP1 DRAM1 CTSL CTSH SRC NIPAL4 APH1A
CTSZ TPD52L2 MMP19 WDR81 MGAT1 GRN SZRD1 ICAM1 PI4K2B CCRL2 PNPLA6 PIK3R5 CD163 SLC16A3 SOCS3 S100A11 PIM3 CXCL3 PSAP FOLR2 DUSP5 GAK MAPKAPK2 RAPGEF1 AKT1S1
GPR84 PLEKHM2 PILRA RNF19B EPOP SBNO2 IL1RN CHMP4B IL27 MYO9B MMP14 VASP CAPG PHRF1 TPRA1 TRIP10 CTSA SEC61A1 LRRC59 DOT1L SLC15A3 TNFRSF1B TMEM51 LILRB2 NFKB1
LASP1 MSC NINJ1 FTL NFKBIE AP1B1 ABCD1 TICAM1 USP12 SNX9 PRKCD CD40 MGAT4B MYO1E HELZ2 ABTB2 OSGIN1 PPIF OSCAR DHX58 TRAF1 FLII PLAUR CREG1 FURIN
RAB35 DNM2 VAC14 RAB7B RELB CTSD GRINA CSF1R TFE3 RNASE1 RIPK1 MAN2B1 SRXN1 LAP3 IFNGR2 ANXA11 SDF4 LAMP1 NR1H3 SEPTIN9 IER3 LACTB GRAMD1A P4HB CXCL16

Set: Leukoplakia
